phosphatidylinositol phosphate phosphatase activity
Sus scrofa, Gene Ontology annotations

Catalysis of the reaction: phosphatidylinositol phosphate(n) + H2O = phosphatidylinositol phosphate(n-1) + phosphate. This reaction is the removal of a phosphate group from a phosphatidylinositol phosphate.

Identifier: GO:0052866
Synonyms: phosphoinositide phosphatase activity
Parent terms: is a phosphatase activity
Child terms with annotated genes: phosphatidylinositol bisphosphate phosphatase activity (22); phosphatidylinositol trisphosphate phosphatase activity (13); phosphatidylinositol phosphate 5-phosphatase activity (13); phosphatidylinositol phosphate 4-phosphatase activity (6); phosphatidylinositol monophosphate phosphatase activity (13)
Aspect: molecular function
Evidence codes: IEA electronic annotation

Genes annotated directly: enables, IEA (4):
MTMR7 MTMR1 MTMR2 SYNJ1

Further genes annotated to more specific terms (25):
INPP4B, INPP5F, MTMR4, SYNJ2, INPP5D, INPP5B, MTM1, PIP4P1, INPP5E, SACM1L, MTMR14, PTEN, MTMR3, LOC100625564, LOC100739485, INPPL1, INPP4A, FIG4, MTMR8, OCRL, PTPMT1, PIP4P2, INPP5K, INPP5J, PTPRQ
